Gene set: PMC4484807 F6
Species: Homo sapiens
Database: Enrichr library PFOCR Pathways 2023
Study: PMC4484807
Set type: genes read from a pathway figure of a published paper
Resource: https://pfocr.wikipathways.org/

Genes (19):
CD14, CD40, CD6, CPO, CTSK, FADD, IRAK4, IRF3, LBP, MYD88, PDC, TAB2, TIRAP, TLR2, TLR4, TLR9, TOLLIP, TRAF3, TRAF6
